antigen processing and presentation of exogenous peptide antigen via MHC class II (GO:0019886)
Mus musculus, miEAA, GO Annotations indirect mature

microRNAs (18):
mmu-miR-122-5p, mmu-miR-124-3p, mmu-miR-125a-5p, mmu-miR-144-3p, mmu-miR-146a-3p, mmu-miR-146a-5p, mmu-miR-148a-3p, mmu-miR-1904, mmu-miR-340-5p, mmu-miR-466b-5p, mmu-miR-466c-5p, mmu-miR-466o-5p, mmu-miR-511-3p, mmu-miR-544-3p, mmu-miR-568, mmu-miR-758-3p, mmu-miR-876-5p, mmu-miR-9-5p
